GO term: sodium:phosphate symporter activity
Species: Bos taurus
Database: Gene Ontology annotations
Description: Enables the transfer of a solute or solutes from one side of a membrane to the other according to the reaction: Na+(out) + phosphate(out) = Na+(in) + phosphate(in).
Identifier: GO:0005436
Synonyms: sodium/phosphate symporter activity
Parent terms: is a phosphate transmembrane transporter activity; is a solute:sodium symporter activity
Aspect: molecular function
Evidence codes: IBA biological aspect of ancestor; IDA direct assay; IEA electronic annotation; ISS sequence or structural similarity

Genes annotated directly (8):
- SLC17A2 (solute carrier family 17 member 2): enables, ISS
- SLC17A6 (solute carrier family 17 member 6): enables, ISS
- SLC17A7 (solute carrier family 17 member 7): enables, ISS; IEA
- SLC20A1 (solute carrier family 20 member 1): enables, IBA; IEA
- SLC20A2 (solute carrier family 20 member 2): enables, ISS; IBA; IEA
- SLC34A1 (solute carrier family 34 member 1): enables, IEA
- SLC34A2 (solute carrier family 34 member 2): enables, IDA PMID:1915351; IDA PMID:7737195; IEA; ISS; 1 more
- SLC34A3 (solute carrier family 34 member 3): enables, IEA; IBA
